keratosis follicularis spinulosa decalvans
Caenorhabditis elegans, Alliance of Genome Resources disease annotations

A keratosis pilaris atrophicans that is characterized by scarring alopecia of the scalp, eyebrows, and axillae, sometimes associated with photophobia and keratoderma.

Identifier: DOID:0080753
Parent terms: is a keratosis pilaris atrophicans; is a keratosis follicularis
Child terms with annotated genes: X-linked keratosis follicularis spinulosa decalvans (1)
Evidence codes: IEA electronic annotation

Associated genes (2):
- gna-2 (glucosamine-phosphate N-acetyltransferase): implicated via orthology, IEA based on GNA1 (Sce)
- gna-1 (Glucosamine 6-phosphate N-acetyltransferase): implicated via orthology, IEA based on GNA1 (Sce)

Further genes annotated to more specific terms (1):
- Y56A3A.2 (Membrane-bound transcription factor site-2 protease)
